Gene set: RHPN2
Species: Homo sapiens
Database: Harmonizome dataset Pathway Commons Protein-Protein Interactions
Description: rhophilin, Rho GTPase binding protein 2. This gene encodes a member of the rhophilin family of Ras-homologous (Rho)-GTPase binding proteins. The encoded protein binds both GTP- and GDP-bound RhoA and GTP-bound RhoB and may be involved in the organization of the actin cytoskeleton. [provided by RefSeq, Apr 2009] (NCBI Entrez Gene Database, 85415)
Link: http://www.ncbi.nlm.nih.gov/gene/85415
Set type: interacting protein
Association: protein-protein associations from low-throughput or high-throughput protein-protein interaction data
Measurement: association by data aggregation

Genes (16):
- ATG5 (autophagy related 5)
- CNKSR1 (connector enhancer of kinase suppressor of Ras 1)
- FTSJ1 (FtsJ RNA 2'-O-methyltransferase 1)
- HLA-C (major histocompatibility complex, class I, C)
- HNF1A (HNF1 homeobox A)
- KRT18 (keratin 18)
- RARG (retinoic acid receptor gamma)
- RHOA (ras homolog family member A)
- RHOB (ras homolog family member B)
- SFN (stratifin)
- SMURF1 (SMAD specific E3 ubiquitin protein ligase 1)
- TGFBR1 (transforming growth factor beta receptor 1)
- TNFRSF10D (TNF receptor superfamily member 10d)
- TRAF6 (TNF receptor associated factor 6)
- UBC (ubiquitin C)
- VHL (von Hippel-Lindau tumor suppressor)
